HPO Gene-Disease Associations
Organism: Homo sapiens
Source: Harmonizome
Phenotype-causing gene mutations of human phenotypes from disease knowledgebases

## prolonged qrs complex
Increased time for the complex comprised of the Q wave, R wave, and S wave as measured by the electrocardiogram (EKG).. In adults, normal values are 0.06 - 0.10 sec. (Human Phenotype Ontology, HP_0006677)
Genes: PRKAG2, TMEM43

## episodic vomiting
Paroxysmal, recurrent episodes of vomiting. (Human Phenotype Ontology, HP_0002572)
Genes: D2HGDH, GK, SHANK3, SLC25A15

## c1-c2 subluxation
A partial dislocation of the atlantoaxial joints. (Human Phenotype Ontology, HP_0003320)
Genes: COL2A1, DDR2, IDUA, MMP2

## cigarette-paper scars
Thin (atrophic) and wide scars. (Human Phenotype Ontology, HP_0001073)
Genes: COL1A1, COL3A1, COL5A1, COL5A2, SLC39A13

## hashimoto thyroiditis
An autoimmune disease of endocrine system that involves inflammation located_in thyroid gland caused by the immune system reacting against its own tissues. (Human Disease Ontology, DOID_7188)
Genes: C1S, PLCG2, PTEN

## reduced activity of n-acetylglucosaminyltransferase ii
An abnormality of glycoprotein metabolism related to a decreased rate of alpha-1,6-mannosylglycoprotein 2-beta-N-acetylglucosaminyltransferase activity. (Human Phenotype Ontology, HP_0003655)
Genes: CDAN1, SEC23B

## hyperpigmented/hypopigmented macules
Genes: ADAR, KRT5

## iliac horns
Horn-like malformations of the iliac crests with symmetrical bilateral central posterior iliac processes. A characteristic finding in the Nail-Patella syndrome. Iliac horns are visible on X-ray and may be palpable, but are asymptomatic. (Human Phenotype Ontology, HP_0009780)
Genes: LMX1B

## transient hyperlipidemia
Genes: CPT1A

## opposable triphalangeal thumb
A form of triphalangeal thumb that can be placed opposite the fingers of the same hand. (Human Phenotype Ontology, HP_0005866)
Genes: LMBR1

## subcutaneous calcification
Deposition of calcium salts in subcutaneous tissue (i.e., the the lowermost layer of the integument). (Human Phenotype Ontology, HP_0007618)
Genes: WRN

## repetitive compulsive behavior
Genes: GRN

## telangiectasia macularis eruptiva perstans
Genes: KIT

## writer's cramp
A focal dystonia of the fingers, hand, and/or forearm that appears when the affected person attempts to do a task that requires fine motor movements such as writing or playing a musical instrument. (Human Phenotype Ontology, HP_0002356)
Genes: DRD2, FTL, GCH1, SGCE, THAP1, TOR1A

## chewing difficulties
Genes: ALS2, GNAI3

## androgen insufficiency
Insufficient amount of androgenic activity. (Human Phenotype Ontology, HP_0008226)
Genes: GNRHR

## broad femoral neck
An abnormally wide femoral neck (which is the process of bone, connecting the femoral head with the femoral shaft). (Human Phenotype Ontology, HP_0006429)
Genes: ACVR1, CANT1, COMP, MATN3, RAB33B, SLC39A13

## mesomelic leg shortening
Shortening of the middle parts of the leg in relation to the upper and terminal segments. (Human Phenotype Ontology, HP_0004987)
Genes: FLNA

## horizontal eyebrow
An eyebrow that extends straight across the brow, without curve. (Human Phenotype Ontology, HP_0011228)
Genes: DEAF1

## stiff shoulders
Shoulder joint stiffness is a perceived sensation of tightness in shoulders when attempting to move them after a period of inactivity. (Human Phenotype Ontology, HP_0009742)
Genes: TPM2

## six lumbar vertebrae
Genes: GPC3

## punctate keratitis
Genes: GJB2, PLEC

## reduced thyroxin-binding globulin
An abnormally decreased amount of thyroxin-binding globulin (TBG) in blood. TBG is responsible for carrying the thyroid hormones thyroxine (T4) and 3,5,3'-triiodothyronine (T3) in the bloodstream. (Human Phenotype Ontology, HP_0012509)
Genes: SERPINA7

## exudative retinopathy
OMIM mapping confirmed by DO. [SN]. (Human Disease Ontology, DOID_7765)
Genes: CTC1, NDP, TINF2

## denervation of the diaphragm
Interruption of the innervation of the diaphragm. (Human Phenotype Ontology, HP_0009109)
Genes: IGHMBP2

## dysplasia of the femoral head
The presence of developmental dysplasia of the femoral head. (Human Phenotype Ontology, HP_0010575)
Genes: IHH

## mandibular hyperostosis
Hyperostosis (bony overgrowth) of the mandible. (Human Phenotype Ontology, HP_0004472)
Genes: AKT1

## insulinoma
A benign tumor of the PANCREATIC BETA CELLS. Insulinoma secretes excess INSULIN resulting in HYPOGLYCEMIA.. A usually benign, well circumscribed neoplasm arising from the beta cells of the pancreas. Patients exhibit symptoms related to hypoglycemia due to inappropriate secretion of insulin. (Experimental Factor Ontology, EFO_0000549)
Genes: ITS, MEN1

## cogwheel rigidity
Genes: ATP6AP2, CP, KCND3

## glabellar hemangioma
Genes: SLC26A2

